negative regulation of mRNA splicing, via spliceosome
Bos taurus, Gene Ontology annotations

Any process that stops, prevents or reduces the rate or extent of mRNA splicing via a spliceosomal mechanism.

Identifier: GO:0048025
Synonyms: down regulation of nuclear mRNA splicing, via spliceosome; down-regulation of nuclear mRNA splicing, via spliceosome; downregulation of nuclear mRNA splicing, via spliceosome; negative regulation of nuclear mRNA splicing, via spliceosome
Parent terms: is a negative regulation of RNA splicing; is a regulation of mRNA splicing, via spliceosome; is a negative regulation of mRNA processing
Regulates: negatively regulates mRNA splicing, via spliceosome
Aspect: biological process
Evidence codes: IBA biological aspect of ancestor; IEA electronic annotation; ISS sequence or structural similarity

Genes annotated directly (7):
- RNPS1 (RNA binding protein with serine rich domain 1): involved in, ISS
- SRSF7 (serine and arginine rich splicing factor 7): involved in, IEA; ISS
- C1QBP (complement C1q binding protein): involved in, ISS; IEA
- RBMXL2 (RBMX like 2): involved in, ISS
- SAP18 (Sin3A associated protein 18): involved in, IEA; ISS
- SRSF6 (serine and arginine rich splicing factor 6): involved in, IEA; ISS
- PCBP4 (poly(rC) binding protein 4): involved in, IBA

Genes annotated directly: involved in, IEA (4):
PTBP1, SRSF12, RBM20, SRSF10
